# mitochondrial ADP transmembrane transport

Organism: Nakaseomyces glabratus CBS 138
Source: Gene Ontology annotations
Aspect: biological process
Evidence codes: IEA electronic annotation

The process in which ADP is transported across a mitochondrial membrane, into or out of the mitochondrion.

Genes annotated directly (2):
- CAGL0J04114g: acts upstream of or within, IEA
- CAGL0F04213g: acts upstream of or within, IEA

Identifier: GO:0140021
Parent terms: is a ADP transport; is a purine-containing compound transmembrane transport; is a nucleotide transmembrane transport
